Gene set: pituitary apoplexy
Species: Homo sapiens
Database: Harmonizome dataset DISEASES Text-mining Gene-Disease Association Evidence Scores
Set type: disease
Association: gene-disease associations from automated text-mining of biomedical literature
Measurement: association by text-mining

Genes (19):
POMC, TRH, GNRH1, PRL, GSAP, AIP, IGF1, SST, SETD2, SETD1A, CRH, INS, NFIC, IVD, NFIX, OR4F29, MEN1, AVP, IVL
